SENP8 (Homo sapiens): relations recorded in curated interaction databases

SENP8 interacts with AKIP1 (BioGRID) [PMID 16998474]; CHN2 (IntAct/BioGRID) [PMID 32296183]; COPS2 (BioGRID) [PMID 23408908]; CUL1 (BioGRID) [PMID 20190741, 23408908]; CUL2 (BioGRID) [PMID 12730221]; CUL4A (BioGRID) [PMID 20190741]; GPS1 (BioGRID) [PMID 23408908]; HDGFL3 (IntAct/BioGRID) [PMID 28514442]; HSPA4 (BioGRID) [PMID 31577950]; IFT43 (IntAct/BioGRID) [PMID 28514442, 33961781]; NEDD8 (BIND/IntAct/BioGRID/HPRD) [PMID 12759363, 15567417, 15775960, 19328766, 30804002, 34642328]; NSF (BioGRID) [PMID 33961781]; PCNA (BioGRID) [PMID 28831681]; PLA2G2A (BioGRID) [PMID 22118674]; PSTPIP2 (BioGRID) [PMID 35831314]; RAB4B (BioGRID) [PMID 35831314]; RPL11 (IntAct) [PMID 18274552]; RPS14 (BioGRID) [PMID 23246961]; SMURF1 (BioGRID) [PMID 24821572]; TERF1 (BioGRID) [PMID 27214791]; TRMT5 (BioGRID) [PMID 35831314]; UBE2M (BioGRID) [PMID 28475037]; USP15 (BioGRID) [PMID 22626734]; USP21 (BioGRID) [PMID 22626734]; USP28 (BioGRID) [PMID 22626734].